Congenital cytomegalovirus infection
Homo sapiens, Enrichr library DisGeNET

Set type: genes associated with a disease
Resource: https://www.disgenet.org

Genes (10):
- ERVK-20 (endogenous retrovirus group K member 20)
- RNASET2 (ribonuclease T2)
- MCF2L (MCF.2 cell line derived transforming sequence like)
- GJB2 (gap junction protein beta 2)
- GJB6 (gap junction protein beta 6)
- KMT2A (lysine methyltransferase 2A)
- LRP2 (LDL receptor related protein 2)
- TNF (tumor necrosis factor)
- ERVW-1 (endogenous retrovirus group W member 1, envelope)
- SLC26A4 (solute carrier family 26 member 4)
